developmental and epileptic encephalopathy 52
Danio rerio, Alliance of Genome Resources disease annotations

A developmental and epileptic encephalopathy characterized by infantile onset of refractory seizures and global neurological development delay, and intellectual disability that has material basis in homozygous or compound heterozygous mutation in the SCN1B gene on chromosome 19q13.

Identifier: DOID:0080455
Synonyms: DEE52; early infantile epileptic encephalopathy 52; EIEE52
Parent terms: is a early infantile epileptic encephalopathy; is a autosomal recessive disease; is a developmental and epileptic encephalopathy
Evidence codes: IEA electronic annotation

Associated genes (3):
- scn1ba (sodium channel, voltage-gated, type I, beta a): implicated via orthology, IEA based on SCN1B (Hsa)
- scn1bb (sodium channel, voltage-gated, type I, beta b): implicated via orthology, IEA based on SCN1B (Hsa)
- si:ch211-225p5.8 (si:ch211-225p5.8): implicated via orthology, IEA based on SCN1B (Hsa)
